Set: nodal
Organism: Homo sapiens
Source: Harmonizome dataset GeneRIF Biological Term Annotations
Set type: biological term
Association: gene-biological term associations from literature-supported statements describing functions of genes
Measurement: association by literature curation
nodal growth differentiation factor. The protein encoded by this gene is a member of the TGF-beta superfamily. Studies of the mouse counterpart suggested that this gene may be essential for mesoderm formation and subsequent organization of axial structures in early embryonic development. [provided by RefSeq, Jul 2008] (NCBI Entrez Gene Database, 4838)

Genes (172):
HMGB1, SOST, FAS, BRAF, TMEFF1, NANOG, MIA, SDC1, LEFTY1, EPCAM, MMP9, GJA1, IGH, CD151, MGMT, FABP4, MMP2, MNDA, PAEP, CXCL12, MIR17, PPARA, INHBA, CRP, SKP2,
FERMT2, BCL2, ORAI1, IREB2, ACE, FOXP1, MUC4, TIMP2, LRP5, FCRL4, HCN4, CNTNAP2, TBX21, MIR155, TUFM, NPTX1, EZR, BAD, CDKN2A, SMAD3, ALK, ICAM1, MDC1, TNFRSF13C, GDF1,
VIM, SELPLG, TYMS, MIR127, KLK4, KRT19, MAPK3, VEGFC, BRCA1, TRIM8, PTK7, TIMP1, INS, ACOT8, CDH1, TGFB1, DAZL, PGR, SMAD2, HRAS, CAV1, WIF1, TG, TRIM33, HLA-A,
NTRK2, FADD, MIA3, PARK7, LARGE1, SELE, SOX2, MIR142, LMO2, MEGF8, TTC8, VCAM1, ERBB2, ANXA1, CXCR4, MKI67, CRIPTO, EGFR, STAT3, CCNG2, VEGFA, CCNB1, CASP8, PDPN, PRKD1,
FOXH1, GSK3B, AKT1, NODAL, MIXL1, SOCS3, SOX10, DPYD, MMP12, CCR9, MIR126, MUC1, CD5, RB1, GDF3, CD276, MYBPC3, IL3, MASP2, FOXO3, ASS1, MIR21, NOTCH4, LEFTY2, TGM2,
CASP10, TP53, BRCA2, ALCAM, NES, RUNX3, SCN8A, VEGFD, TNFRSF6B, SERPINE1, PCSK6, RHOH, CD44, CD247, PPFIA1, KIF3A, FGFR4, BCL6, PAX5, THBS1, DHFR, SMAD6, CDKN1A, PIM1, FLT1,
NFKB1, ADGRG1, RBBP8, PLAU, MAPK1, BIRC5, ALDH1A1, CDKN1B, CCND1, ACVR2A, IFITM3, CTNNBIP1, TRAF2, SIPA1, RHOA, GCSAM, SHOX2, PIK3CA, MTSS1, CSTA, ESR2, NME3
